Organism: Saccharomyces cerevisiae S288C
Source: Gene Ontology annotations
Aspect: cellular component
Evidence codes: IBA biological aspect of ancestor; IDA direct assay

Genes annotated directly (8):
- AGE2 (GTPase-activating protein AGE2): is active in, IDA PMID:37672345
- ECM30 (Ecm30p): is active in, IBA
- FAR11 (Far11p): located in, IDA PMID:22782902
- LDB19 (Ldb19p): located in, IDA PMID:18976803
- OPT2 (Opt2p): located in, IDA PMID:25359886
- SFT1 (Sft1p): located in, IDA PMID:7596416
- SFT2 (Sft2p): located in, IDA PMID:7596416
- SWH1 (oxysterol-binding protein related protein SWH1): located in, IDA PMID:11408574

GO term: Golgi trans cisterna
The Golgi cisterna farthest from the endoplasmic reticulum; the final processing compartment through which proteins pass before exiting the Golgi apparatus; the compartment in which N-linked protein glycosylation is completed.
Identifier: GO:0000138
Parent terms: is a Golgi cisterna
